Organism: Homo sapiens
Source: Harmonizome dataset GO Molecular Function Annotations 2023
Set type: molecular function
Association: gene-molecular function associations from curated gene annotations
Measurement: association by literature curation

Genes (283):
A1CF, ACO1, ADARB1, AGO2, ALYREF, ANGEL2, AQR, ATXN2, ATXN2L, AUH, BOLL, C1QBP, CALR, CAPRIN1, CARHSP1, CCT5, CDC40, CELF1, CELF2, CELF3, CELF4, CELF5, CELF6, CHTOP, CIRBP,
CLUH, CNBP, CPEB1, CPEB2, CPEB3, CPEB4, CPSF6, CPSF7, CRYZ, CSDC2, CSTF2, CSTF2T, CSTF3, DAZ1, DAZ2, DAZ3, DAZ4, DAZAP1, DAZL, DCP1A, DCP1B, DDX17, DDX3X, DDX5, DDX6,
DENR, DHFR, DHFR2, DHX33, DHX36, DHX9, DND1, DPPA5, DXO, EDC3, EIF2S1, EIF2S2, EIF3D, EIF4A1, EIF4A3, EIF4ENIF1, EIF4G1, EIF4G2, EIF4G3, EIF6, ELAVL1, ELAVL2, ELAVL4, ESRP1, ESRP2,
ETF1, FMR1, FUBP1, FUBP3, FXR1, FXR2, FYTTD1, G3BP1, G3BP2, GEMIN5, GNL3, GRSF1, HDLBP, HNRNPA2B1, HNRNPAB, HNRNPC, HNRNPK, HNRNPL, HNRNPLL, HNRNPM, HNRNPR, HNRNPU, IGF2BP1, IGF2BP2, IGF2BP3,
IREB2, KHDRBS1, KHDRBS2, KHDRBS3, KHNYN, KHSRP, LARP1, LARP4, LARP4B, LARP6, LARP7, LIN28A, LOC100129520, LOC100132015, LRPPRC, LSM14A, LSM14B, LUC7L, LUC7L2, LUC7L3, METTL14, METTL3, MRPL12, MRPL13, MRPS11,
MRPS7, MSI1, MSI2, MYEF2, MYH10, N4BP1, NANOS1, NANOS2, NANOS3, NCBP1, NCBP2, NCBP3, NELFE, NOCT, NOL3, NOVA1, NOVA2, NR5A1, NSRP1, NUCLEOLIN, NUDT16, NUDT21, NUP98, NYNRIN, PABPC1,
PABPC1L, PABPC1L2A, PABPC3, PABPC4, PABPC4L, PABPC5, PARK7, PARN, PCBP1, PCBP2, PCBP3, PCBP4, PCF11, PEG10, PIWIL1, PKM, POLDIP3, PPIE, PPP1R8, PTBP1, PTBP2, PTBP3, PUM1, PUM2, PUM3,
PURB, QKI, RBFOX1, RBFOX2, RBFOX3, RBM15, RBM15B, RBM20, RBM24, RBM25, RBM4, RBM42, RBM46, RBM47, RBM5, RBM8A, RBMS1, RBMS2, RBMS3, RBMX, RBMXL2, RBMXL3, RBMY1A1, RBPMS, RBPMS2,
RC3H1, RIDA, RNF20, RNF40, RNPS1, RPL13A, RPL24, RPL26, RPL35, RPL41, RPL5, RPL7, RPS13, RPS14, RPS2, RPS26, RPS26P11, RPS3, RPS3A, RPS5, RPS7, RSL1D1, SAMD4A, SAMD4B, SCAF8,
SECISBP2, SECISBP2L, SERBP1, SF3B1, SF3B6, SHFL, SHMT1, SHMT2, SLBP, SLC4A1AP, SLPI, SNIP1, SNRNP35, SNRNP70, SPEN, SRBD1, SRRM2, SRRM3, SRRM4, SRSF1, SRSF7, SSB, SUPT5H, SYNCRIP, TARDBP,
TDRD7, TEX13A, TEX13B, THOC2, THOC5, TIA1, TIAL1, TP53, TPR, TRA2B, TUT1, TYMS, UNK, UPF3A, UPF3B, UTP23, XPO5, YBX3, YTHDC1, YTHDF1, YTHDF2, YTHDF3, ZAR1, ZAR1L, ZC3H12A,
ZC3H12B, ZC3H12C, ZC3H12D, ZCCHC13, ZFP36, ZFP36L1, ZNF385A, ZNF638

Gene set: mRNA binding
Interacting selectively and non-covalently with messenger RNA (mRNA), an intermediate molecule between DNA and protein. mRNA includes UTR and coding sequences, but does not contain introns. (Gene Ontology, GO_0003729)
Link: http://amigo.geneontology.org/amigo/term/GO:0003729
